GO term: resolution of mitotic recombination intermediates
Species: Gallus gallus
Database: Gene Ontology annotations
Description: The cleavage and rejoining of intermediates, mitotic recombination to produce two intact molecules in which genetic material has been exchanged.
Identifier: GO:0071140
Parent terms: is a resolution of DNA recombination intermediates; part of mitotic recombination
Aspect: biological process
Evidence codes: IBA biological aspect of ancestor; IEA electronic annotation

Genes annotated directly (3):
- EME1 (essential meiotic structure-specific endonuclease 1): involved in, IEA
- GEN1 (GEN1, Holliday junction 5' flap endonuclease): involved in, IEA
- XRCC3 (X-ray repair cross complementing 3): involved in, IBA; IEA
